Organism: Drosophila melanogaster
Source: FlyEnrichr library GO Biological Process GeneRIF
Set type: genes linked to the term through PubMed papers that mention both

Genes (11):
imd, PGRP-LA, PGRP-LB, PGRP-LC, PGRP-LE, PGRP-LF, PGRP-SD, Rel, Tak1, TM9SF2, TM9SF4

Gene set: response to peptidoglycan (GO:0032494)
